Organism: Rattus norvegicus
Source: Alliance of Genome Resources disease annotations
Evidence codes: IEA electronic annotation

Associated genes (1):
- Sult2b1 (sulfotransferase family 2B member 1): implicated via orthology, IEA based on SULT2B1 (Hsa)

Disease: autosomal recessive congenital ichthyosis 14
An autosomal recessive congenital ichthyosis that is characterized by lamellar ichthyosis, ectropion, eclabium and hyperkeratosis that has material basis in homozygous or compound heterozygous mutation in the SULT2B1 gene on chromosome 19q13.
Identifier: DOID:0080258
Synonyms: ARCI14; SULT2B1-RELATED CONDITION
Parent terms: is a autosomal recessive congenital ichthyosis
